Gene list: membranoproliferative glomerulonephritis
Species: Homo sapiens
Database: Harmonizome dataset DISEASES Text-mining Gene-Disease Association Evidence Scores
Set type: disease
Association: gene-disease associations from automated text-mining of biomedical literature
Measurement: association by text-mining

Genes (85):
- CFH (complement factor H)
- CD79A (CD79a molecule)
- CFP (complement factor properdin)
- SPG7 (SPG7 matrix AAA peptidase subunit, paraplegin)
- CFB (complement factor B)
- TSLP (thymic stromal lymphopoietin)
- C3 (complement C3)
- CD46 (CD46 molecule)
- ALB (albumin)
- CFHR1 (complement factor H related 1)
- S100B (S100 calcium binding protein B)
- CFHR3 (complement factor H related 3)
- C2 (complement C2)
- CFHR5 (complement factor H related 5)
- RAPGEF1 (Rap guanine nucleotide exchange factor 1)
- FN1 (fibronectin 1)
- CFI (complement factor I)
- LYZ (lysozyme)
- GALK2 (galactokinase 2)
- CD68 (CD68 molecule)
- POLR3D (RNA polymerase III subunit D)
- NPNT (nephronectin)
- C4A (complement C4A (Chido/Rodgers blood group))
- HSP90AA1 (heat shock protein 90 alpha family class A member 1)
- PIGN (phosphatidylinositol glycan anchor biosynthesis class N)
- SEBOX (SEBOX homeobox)
- SDC2 (syndecan 2)
- CABIN1 (calcineurin binding protein 1)
- ACE (angiotensin I converting enzyme)
- SCO1 (synthesis of cytochrome C oxidase 1)
- CFHR4 (complement factor H related 4)
- CR1 (complement C3b/C4b receptor 1 (Knops blood group))
- RAF1 (Raf-1 proto-oncogene, serine/threonine kinase)
- NUCB2 (nucleobindin 2)
- CDSN (corneodesmosin)
- IFNA1 (interferon alpha 1)
- C1S (complement C1s)
- ADAMTS13 (ADAM metallopeptidase with thrombospondin type 1 motif 13)
- NPHS1 (NPHS1 adhesion molecule, nephrin)
- TTK (TTK protein kinase)
- PRTN3 (proteinase 3)
- HLA-A (major histocompatibility complex, class I, A)
- C4B (complement C4B (Chido/Rodgers blood group))
- FCGR2B (Fc gamma receptor IIb)
- C1R (complement C1r)
- IFNA2 (interferon alpha 2)
- CDC27 (cell division cycle 27)
- TRIAP1 (TP53 regulated inhibitor of apoptosis 1)
- ICAM3 (intercellular adhesion molecule 3)
- ESPN (espin)
- ACTA1 (actin alpha 1, skeletal muscle)
- CD44 (CD44 molecule (IN blood group))
- NGDN (neuroguidin)
- FBXL20 (F-box and leucine rich repeat protein 20)
- ITGB2 (integrin subunit beta 2)
- TLR3 (toll like receptor 3)
- THEM5 (thioesterase superfamily member 5)
- CD5 (CD5 molecule)
- RARA (retinoic acid receptor alpha)
- C5AR1 (complement C5a receptor 1)
- CXCL9 (C-X-C motif chemokine ligand 9)
- HLA-DRB1 (major histocompatibility complex, class II, DR beta 1)
- ICAM1 (intercellular adhesion molecule 1)
- NIN (ninein)
- HBE1 (hemoglobin subunit epsilon 1)
- CD4 (CD4 molecule)
- NPHS2 (NPHS2 stomatin family member, podocin)
- MGAM (maltase-glucoamylase)
- OAT (ornithine aminotransferase)
- PCNA (proliferating cell nuclear antigen)
- RBMS1 (RNA binding motif single stranded interacting protein 1)
- FUT4 (fucosyltransferase 4)
- ITGA3 (integrin subunit alpha 3)
- REXO1L1P (REXO1 like 1, pseudogene)
- DSE (dermatan sulfate epimerase)
- PDGFA (platelet derived growth factor subunit A)
- C5 (complement C5)
- WDR11 (WD repeat domain 11)
- IL6 (interleukin 6)
- MPO (myeloperoxidase)
- ITGAV (integrin subunit alpha V)
- CR2 (complement C3d receptor 2)
- B2M (beta-2-microglobulin)
- SERPINE2 (serpin family E member 2)
- NPHP1 (nephrocystin 1)
